Organism: Homo sapiens
Source: Enrichr library COMPARTMENTS Curated 2025
Set type: proteins located in a subcellular compartment
Resource: https://compartments.jensenlab.org/Search

Genes (9):
- SMAD4 (SMAD family member 4)
- HMGA2 (high mobility group AT-hook 2)
- SMAD9 (SMAD family member 9)
- SMAD1 (SMAD family member 1)
- SMAD6 (SMAD family member 6)
- SMAD3 (SMAD family member 3)
- SMAD2 (SMAD family member 2)
- SMAD7 (SMAD family member 7)
- SMAD5 (SMAD family member 5)

Gene set: SMAD PROTEIN COMPLEX
